# GOBP_CAMP_BIOSYNTHETIC_PROCESS

Organism: Homo sapiens
Source: MSigDB 2026.2.Hs, GO biological process

cAMP biosynthetic process

Members (13):
ADCY1 ADCY10 ADCY2 ADCY3 ADCY4 ADCY5 ADCY6 ADCY7 ADCY8 ADCY9 ADCYAP1R1 CARTPT NTSR1

Exact source: GO:0006171
